Organism: Caenorhabditis elegans
Source: Alliance of Genome Resources disease annotations
Evidence codes: IEA electronic annotation

Associated genes (1):
- shq-1 (Protein SHQ1 homolog): implicated via orthology, IEA based on SHQ1 (Hsa)

Disease: dystonia 35, childhood-onset
A dystonia characterized by the onset of a dystonic movement disorder in the first year of life that has material basis in compound heterozygous mutation in the SHQ1 gene on chromosome 3p13.
Identifier: DOID:0060955
Synonyms: DYT35
Parent terms: is a autosomal recessive disease; is a dystonia
